GO term: 3'-tRNA processing endoribonuclease activity
Species: Candida albicans SC5314
Database: Gene Ontology annotations
Description: Catalysis of the endonucleolytic cleavage of RNA, removing extra 3' nucleotides from tRNA precursor, generating 3' termini of tRNAs. A 3'-hydroxy group is left at the tRNA terminus and a 5'-phosphoryl group is left at the trailer molecule.
Identifier: GO:0042781
Synonyms: 3' tRNA processing endoribonuclease activity; 3' tRNase activity; tRNA 3' endonuclease activity
Parent terms: is a tRNA-specific ribonuclease activity; is a RNA endonuclease activity producing 5'-phosphomonoesters, hydrolytic mechanism
Aspect: molecular function
Evidence codes: IBA biological aspect of ancestor

Genes annotated directly (1):
- CAALFM_C300420WA (tRNase Z): enables, IBA
